Gene list: PC(18:1(11Z)/22:6(4Z,7Z,10Z,13Z,16Z,19Z))
Species: Homo sapiens
Database: Harmonizome dataset HMDB Metabolites of Enzymes
Link: http://www.hmdb.ca/metabolites/HMDB08090
Set type: metabolite
Association: protein-metabolite associations by manual literature curation
Measurement: association by literature curation

Genes (77):
ABCB4 APOA5 ARFGAP1 ATP10A ATP10B ATP10D ATP11A ATP11B ATP11C ATP8A1 ATP8A2 ATP8B1 ATP8B2 ATP8B3 ATP8B4 ATP9A BDH1 CEPT1 CHKA CHPT1 CLC LCAT LPCAT1 LPCAT2 LPCAT3
LRAT LYPLA1 LYPLA2 MOGAT2 PCTP PCYT1A PCYT1B PEBP1 PEBP4 PEMT PITPNA PITPNB PITPNM1 PITPNM2 PITPNM3 PLA2G10 PLA2G12A PLA2G12B PLA2G15 PLA2G1B PLA2G2A PLA2G2C PLA2G2D PLA2G2E PLA2G2F
PLA2G3 PLA2G4A PLA2G4B PLA2G4C PLA2G4D PLA2G4E PLA2G4F PLA2G5 PLA2G6 PLB1 PLCD3 PLD1 PLD2 PLD3 PLD4 PLD6 PLSCR1 PLSCR2 PLSCR3 PLSCR4 PLSCR5 PLTP PNPLA6 PTDSS1 SCGB1A1
SGMS1 SGMS2
